Organism: Homo sapiens
Source: DSigDB
Evidence: text mining of abstracts

Genes named with it (4):
- CYP2C8 (cytochrome P450 family 2 subfamily C member 8): PMID 21854846, 21854846, 21614669, 24257813, 24257813, 22807255
- TNF (tumor necrosis factor): PMID 23978467, 23978467, 21300705, 21300705, 22990943
- HTT (huntingtin): PMID 20212518, 20212518, 21658141, 21658141, 21658141, 21388237
- DDR2 (discoidin domain receptor tyrosine kinase 2): PMID 24383525, 22588605, 20609482, 20212518, 21824458, 21388237

Compound: Nortriptyline hydrochloride
